# prenylation

Organism: Xenopus laevis
Source: Gene Ontology annotations
Aspect: biological process
Evidence codes: IEA electronic annotation

The covalent attachment of a prenyl group to a molecule; geranyl, farnesyl, or geranylgeranyl groups may be added.

Genes annotated directly: acts upstream of or within, IEA (4):
fntb.S, rabggta.L, fntb.L, rabggta.S

Identifier: GO:0097354
Parent terms: is a metabolic process
